# positive regulation of mitotic sister chromatid segregation

Organism: Danio rerio
Source: Gene Ontology annotations
Aspect: biological process
Evidence codes: ISS sequence or structural similarity

Any process that starts or increases the frequency, rate or extent of sister chromatid segregation during mitosis.

Genes annotated directly (1):
- aurkb (aurora kinase B): involved in, ISS

Identifier: GO:0062033
Parent terms: is a regulation of mitotic sister chromatid segregation; is a positive regulation of chromosome segregation; is a positive regulation of chromosome organization
Regulates: positively regulates mitotic sister chromatid segregation
